Disease: pontocerebellar hypoplasia type 2E
Species: Xenopus tropicalis
Database: Alliance of Genome Resources disease annotations
Description: A pontocerebellar hypoplasia that is characterized by profoundly impaired intellectual development, progressive microcephaly, spasticity, and early-onset epilepsy that has material basis in compound heterozygous mutation in the VPS53 gene on chromosome 17p13.
Identifier: DOID:0060271
Synonyms: PCH2E
Parent terms: is a autosomal recessive disease; is a pontocerebellar hypoplasia type 2
Evidence codes: IEA electronic annotation

Associated genes (1):
- vps53 (VPS53 GARP complex subunit): implicated via orthology, IEA based on VPS53 (Hsa), VPS53 (Sce)
